# gap junction

Organism: Bos taurus
Source: Gene Ontology annotations
Aspect: cellular component
Evidence codes: IEA electronic annotation; ISS sequence or structural similarity

A cell-cell junction composed of pannexins or innexins and connexins, two different families of channel-forming proteins.

Genes annotated directly (1):
- GJA1 (gap junction protein alpha 1): located in, ISS; IEA

Genes annotated directly: located in, IEA (25):
- A0AAA9TBX1
- CALB2 (calbindin 2)
- CCN3 (cellular communication network factor 3)
- GJA10 (gap junction protein alpha 10)
- GJA3 (gap junction protein alpha 3)
- GJA4 (gap junction protein alpha 4)
- GJA5 (gap junction protein alpha 5)
- GJA8 (gap junction protein alpha 8)
- GJA9 (gap junction protein alpha 9)
- GJB1 (gap junction protein beta 1)
- GJB2 (gap junction protein beta 2)
- GJB3 (gap junction protein beta 3)
- GJB4 (gap junction protein beta 4)
- GJB5 (gap junction protein beta 5)
- GJB6 (gap junction protein beta 6)
- GJC1 (gap junction protein gamma 1)
- GJC2 (gap junction protein gamma 2)
- GJC3 (gap junction protein gamma 3)
- GJD2 (gap junction protein delta 2)
- PANX1 (pannexin 1)
- PANX2 (pannexin 2)
- PANX3 (pannexin 3)
- SGSM3 (small G protein signaling modulator 3)
- SPECC1L (sperm antigen with calponin homology and coiled-coil domains 1 like)
- TJP1 (tight junction protein 1)

Further genes annotated to more specific terms (1):
GJE1

Identifier: GO:0005921
Synonyms: communicating junction; gap junction macula; gap junction plaque; macula communicans; zonula communicans
Parent terms: is a cell-cell junction
Child terms with annotated genes: connexin complex (19)
